# CCDC85B

Organism: Homo sapiens
Source: Enrichr library BioPlex 2017
Set type: proteins that physically interact with the named protein or belong to its complex
Resource: http://bioplex.hms.harvard.edu/

Genes (10):
CCDC136, CRYAB, MAGEA4, PPP1CA, PPP1CC, RGS6, RPL22L1, SKA3, TSKS, ZNRD2
